Organism: Homo sapiens
Source: Enrichr library Enrichr Submissions TF-Gene Coocurrence
Set type: genes that most often occur with a transcription factor in gene lists submitted by users
Resource: http://amp.pharm.mssm.edu/Enrichr

Genes (299):
PHGDH ACTB LGALS3 BCL6 GSTM1 SESN2 MYC CAT DLC1 SLC1A4 HMGCS1 SERPINF1 CTSZ PPP1R15A EPAS1 GRN CD74 SLC1A5 PRKCSH E2F2 ABCA1 ASNS LDHA HSPA8 ANXA3
IRF7 CFLAR MRPS12 MGLL SLC3A2 GDF15 ID2 GARS1 NR4A1 HOOK1 TUBB6 ATP1B1 IFI35 MRTFA FADS1 LRIG1 CTSC TGM2 PKM TRIB3 PDPK1 MTHFD2 CEBPD ETS2 BTG1
PSMB8 CITED2 G0S2 LGALS3BP ZFP36 TIMP1 IGFBP3 BST2 XBP1 PRSS23 ALDOA ID3 CEBPA HTRA1 CTSS EPHX1 IRF1 NFKB2 PMAIP1 CST3 CD9 NFKBIA INSIG1 PLAUR CCL2
SRM SOX4 LGMN COL4A2 GADD45A GADD45B TFRC ANXA1 PKN1 CYP1B1 S100A10 VSIG2 LY6E STC2 PHLDA1 CSRP1 SERPINH1 UBE2C ATF4 GPX1 FOSL2 COL1A1 SLC7A5 PRNP GSN
SERPING1 EMP1 EGR2 SOAT2 RGS16 CCND1 NQO1 PSAP MKNK2 ANXA5 SELENOP CXCR4 GPNMB MLF2 DDR2 TIMP2 RGS2 SDC4 SLC38A2 CLU SMIM29 DDIT3 FSCN1 TXNIP GAPDH
AURKB ASS1 FOSB IFI30 BIRC5 PDK4 S100A4 H1-2 DUSP5 SERPINE2 TRAF3 PRG2 SRXN1 PIM3 HMOX1 DNPEP ADM HSP90AA1 HSPB1 CXCL10 FASN ITM2C LMNA CCND2 SQSTM1
CD44 TOP2A SLC6A9 PTP4A3 FOSL1 EIF4EBP1 SOCS3 TAGLN2 AARS1 BASP1 TNFAIP2 RRM2 ZYX ZFP36L1 NAPSA RELB SPARC RSAD2 F3 FTH1 STAT1 CELSR1 SAT1 ATF3 MAFF
ID1 GPX3 FN1 CTSD POLR1G ICAM1 JUNB IER3 EMP3 SOCS2 ANGPTL4 IER2 HES1 PTGS2 FANCA FABP5 CDKN1A CDC20 TINAGL1 KLF9 PCDHB16 PMEPA1 CCN2 AHNAK CTDSP2
C3 SHMT2 ARPC1B MGST1 IFIT3 MRPS7 VEGFA S100A6 ISG15 TSPO B2M IFITM3 ODC1 APOE BTG2 CTSH THBS1 TGFBI IFITM2 PSAT1 LITAF DDIT4 GPI BCL3 COL4A1
SLC2A1 EPRS1 PIM1 ALDH2 GLRX TNFRSF12A CHAC1 PNP FOS RHOB BHLHE40 VIM ACSL1 CAV1 CCN1 BNIP3 DPYSL2 CSTB CALR KLF4 ISG20 SQLE ERRFI1 PLIN2 DUSP1
MFGE8 WARS1 NIBAN1 IGFBP4 ANXA2 NCOA3 HSPA5 TUBB2A DUSP6 SERPINB8 PMP22 HBEGF PCK2 PLPP3 GBP2 HERPUD1 CTSB LGALS1 ACTN1 LDLR CEBPB AKAP12 ACTA2 SERPINE1 TSC22D3
CKB IFIT2 HOOK2 MT2A SLC7A1 DBP TIMP3 GADD45G ENO1 PXDN SLC7A11 JUN SPP1 TUBA1A NUPR1 KLF2 KLF6 CLIC4 JUND EGR1 ALDH1A1 NFIL3 SGK1 NDRG1

Set: ATF5
